COLO 800
Homo sapiens, Enrichr library DepMap WG CRISPR Screens Broad CellLines 2019

Set type: genes whose CRISPR knockout reduces the fitness of a cancer cell line
Resource: https://depmap.org/

Genes (427):
SERINC4, ADAT3, XRCC1, TFAP2C, LPAR2, LIF, UPF3A, XRCC4, MSL1, POC1A, MYOM3, MTMR6, GPR61, TMEM165, TXNDC17, LIN52, KCTD10, PUM1, GFM2, TXNL1, GTF2F1, AMBRA1, FAAP24, WWTR1, APC,
SH3PXD2A, ZC3H11A, MAG, CSNK2A3, OPA1, PDCL, COA6, SOX9, PFAS, RBM4, GABPB1, CCDC106, C19orf25, RPP25L, SEPHS1, PTP4A2, VPS45, NAMPT, MINDY1, ALG12, RBM23, MED25, PEF1, GLRX3, PAQR6,
TMEM230, TADA1, PPM1G, GOLGA6L6, PRAMEF17, ADSS2, RSAD1, TSSK4, LARP1, TRIM54, IPPK, UBE2G2, CTDNEP1, JUN, CTU1, AMD1, UCHL5, GFPT1, SPATA31A5, CGB5, NME2, NDUFA9, NMNAT1, VWA8, DDX17,
SLC3A2, PDGFRA, UBIAD1, ILK, SLC38A2, GNG3, GPX8, POLR1G, ANKRD52, ESCO2, CYP4F11, CHD1, SEZ6, YWHAZ, SEC14L3, SLC39A1, CEP135, LCMT1, ACTR3C, GPI, SLC4A7, ACLY, SHMT2, BRD2, ARF1,
COX11, GABPB2, FDX1, XPOT, MAP2K7, BRAF, RAD54L2, DNMT1, ZNF24, STXBP3, JPH4, FOXD3, CYB5R4, TAF5L, DACT3, KLF7, PPCDC, ABCG1, MTERF3, TNS3, COX20, HSPA13, HNRNPA2B1, RNF103, CHLSN,
SUCO, SLC35G6, ITGA4, OGFR, MTRNR2L6, INPP4A, TSC22D2, ZNF143, ADGRE2, USP14, C22orf46P, GART, PDK2, FBXW11, METTL23, MRM2, CASC3, PCM1, TAPT1, EGLN1, SMARCD1, LIG1, WDR83OS, PPP5C, MSRB1,
ARMC6, STK40, SDHAF1, PTPN1, MIDN, RPUSD3, TREML2, DLD, OGDH, COP1, SH3GL1, SOX10, HJV, RBM34, SCAF4, RNASEH2A, SPTSSA, PMM2, GUCA2A, DAXX, FCGR1BP, POLE3, EPC2, CAMLG, CDH5,
UMPS, SMC1B, CENPP, SRD5A3, SP3, ATCAY, DNAJB6, ARMC5, SCN1B, IGSF3, RTKN, EAF1, CDKL2, SUCLG1, FZR1, SOCS3, BCAN, TVP23C, SYNCRIP, BTBD17, KRTAP10-9, SMTN, RPUSD4, CLCC1, FPGS,
KXD1, AHR, PEA15, RPS26, SREK1, LRRC10B, SPAG4, DET1, GCSH, IRX3, SIVA1, DUSP4, VPS37C, CD2BP2, KPNA6, LURAP1, PIAS1, GLIPR1L1, SGCE, OR2T33, KCNK12, BBLN, INTS12, VCPIP1, SAP130,
KRTAP9-4, CRTAC1, GTF2H5, RBM12B, FCHO2, KCNA10, OXSM, MAPK1, UGP2, CTXN1, ZNF691, ZNF469, KIF22, C3orf38, EPHA1, ATIC, SLX9, MXRA7, RNH1, ARNT, BRD8, SNX32, KIF20A, RANBP3, CDPF1,
HSP90AB1, ANTXRL, MRPS28, COX18, VPS72, CDK4, PRODH2, RPIA, ATP6V0D1, SLC2A1, LINC02875, GIGYF1, CDKN1B, CAST, SMARCA5, NPIPB6, BAMBI, RHOA, ST20, SLF1, DPPA5, UBE2K, GMEB2, ELMO2, GNPNAT1,
BORCS8, SLC25A22, RHEB, AQP10, GATAD2B, MECR, TFPT, HAPLN2, GATAD2A, CELF1, GIGYF2, SPICE1, PALB2, C1orf74, MRPS2, FIS1, VDAC1, SSB, PRAMEF5, TIMM8B, SPMAP1, MTHFD2, WDR54, SLC25A18, PPP6R3,
DSCC1, EMC2, SLC52A2, E2F1, PGM3, PGBDF, TRIM28, FANCM, AHCYL1, BPTF, PAICS, CAD, PGLS, ZEB2, CARM1, MT2A, SP2, YTHDF2, LIN54, ATMIN, PGP, MTHFD1, ZBTB7A, BNIP3, WAPL,
AAAS, RBM18, SLC1A5, HEATR3, MIB1, ELOA, DDX39B, RBSN, MATR3, NENF, AGAP2, SUDS3, H2AC14, TRIP12, ITGB1, TYW1B, BNIP5, LENG1, NISCH, GPAT2, DLG5, RASA4, TIPRL, ZC3H10, FOXL2,
TYMS, STRN3, PHF23, SLC68A1, FIGNL1, PDXK, COQ5, CCSAP, SPDYE1, MAP2K1, PRCC, CDC42EP2, MON2, TEPSIN, CHRND, NXT1, RFK, CBLN1, PPME1, RMND5A, TPM4, MAPK3, SLC16A5, DAZAP1, RHBDF1,
ABHD17A, DHRS3, PTOV1, DNAJC13, ODR4, NUP50, CAND1, CCNC, FSAF1, BSCL2, H2AC18, GNG13, PLAA, SPRR2G, PSAT1, ABT1, UBE2S, CHKA, SMARCA4, UXS1, NDUFS3, TENT4B, CHCHD3, CCP110, GTF3C3,
RBM15, HSD11B1L, NFATC2IP, MEX3A, SCRT1, ESRRA, RAB26, NPIPB5, ACTR5, MAFF, RPL13A, TMEM208, EFHC1, COX4I1, MED15, CRAMP1, ITPK1, DERL2, GGT1, SYT15, EP300, IRF5, SLC7A1, SPOCD1, ADNP,
ZNF658, PDS5A
